microRNA set: Sphingolipid signaling pathway
Species: Homo sapiens
Database: miEAA, KEGG mature

microRNAs (1588):
hsa-miR-3692-3p, hsa-miR-511-3p, hsa-miR-513a-3p, hsa-miR-150-3p, hsa-miR-3609, hsa-miR-3910, hsa-miR-200c-3p, hsa-miR-7852-3p, hsa-miR-3646, hsa-miR-4493, hsa-miR-1184, hsa-miR-376a-3p, hsa-miR-96-3p, hsa-miR-1262, hsa-miR-5700, hsa-miR-4314, hsa-miR-1183, hsa-miR-4306, hsa-miR-6728-3p, hsa-miR-671-5p, hsa-miR-342-3p, hsa-miR-1825, hsa-miR-218-5p, hsa-miR-194-5p, hsa-miR-199a-5p,
hsa-miR-8055, hsa-miR-3152-5p, hsa-miR-3613-3p, hsa-miR-889-3p, hsa-miR-6883-3p, hsa-miR-29c-5p, hsa-miR-181b-2-3p, hsa-miR-4489, hsa-miR-4425, hsa-miR-6129, hsa-miR-4527, hsa-miR-4270, hsa-miR-218-2-3p, hsa-miR-760, hsa-miR-519a-5p, hsa-miR-6791-5p, hsa-miR-4465, hsa-miR-3152-3p, hsa-miR-18b-3p, hsa-miR-221-3p, hsa-miR-6895-3p, hsa-miR-422a, hsa-miR-6775-5p, hsa-miR-6831-3p, hsa-miR-6862-5p,
hsa-miR-1252-3p, hsa-miR-455-3p, hsa-miR-656-3p, hsa-miR-6847-3p, hsa-miR-4435, hsa-miR-542-3p, hsa-miR-369-3p, hsa-miR-5787, hsa-miR-147a, hsa-miR-1255a, hsa-miR-5587-3p, hsa-miR-484, hsa-miR-4725-5p, hsa-miR-301a-5p, hsa-miR-21-3p, hsa-miR-3689a-5p, hsa-miR-6072, hsa-miR-6753-3p, hsa-miR-29a-5p, hsa-miR-4756-3p, hsa-miR-216a-3p, hsa-miR-891a-3p, hsa-miR-6089, hsa-miR-4294, hsa-miR-510-5p,
hsa-miR-506-3p, hsa-miR-3183, hsa-miR-4288, hsa-miR-3649, hsa-miR-5587-5p, hsa-miR-548t-3p, hsa-miR-4722-3p, hsa-miR-425-3p, hsa-miR-618, hsa-miR-4767, hsa-miR-584-5p, hsa-miR-3621, hsa-miR-6756-3p, hsa-miR-6805-5p, hsa-miR-4789-5p, hsa-miR-6132, hsa-miR-6760-5p, hsa-miR-520h, hsa-miR-612, hsa-miR-766-3p, hsa-miR-642a-5p, hsa-miR-1202, hsa-miR-1303, hsa-miR-3977, hsa-miR-4269,
hsa-miR-8087, hsa-miR-1236-3p, hsa-miR-520f-5p, hsa-miR-744-5p, hsa-miR-20b-5p, hsa-miR-196a-5p, hsa-miR-6131, hsa-miR-302c-5p, hsa-miR-3125, hsa-miR-6512-3p, hsa-miR-4298, hsa-miR-7161-5p, hsa-miR-6765-3p, hsa-miR-4726-5p, hsa-miR-6830-5p, hsa-miR-4649-3p, hsa-miR-3180-5p, hsa-miR-4482-5p, hsa-miR-2467-3p, hsa-miR-1343-3p, hsa-miR-4301, hsa-miR-378i, hsa-miR-4675, hsa-miR-205-5p, hsa-miR-4701-3p,
hsa-miR-6851-3p, hsa-miR-6835-3p, hsa-miR-1915-5p, hsa-miR-500a-5p, hsa-miR-4694-3p, hsa-miR-7853-5p, hsa-miR-4726-3p, hsa-miR-548ap-5p, hsa-miR-580-5p, hsa-miR-519a-3p, hsa-miR-224-5p, hsa-miR-3672, hsa-miR-6745, hsa-miR-520g-5p, hsa-miR-4721, hsa-miR-6786-5p, hsa-miR-198, hsa-miR-4448, hsa-miR-659-3p, hsa-let-7b-3p, hsa-miR-6736-3p, hsa-miR-448, hsa-miR-6781-3p, hsa-miR-4666a-3p, hsa-miR-2117,
hsa-miR-199a-3p, hsa-miR-128-1-5p, hsa-miR-6815-5p, hsa-miR-4500, hsa-miR-548ah-3p, hsa-miR-26a-2-3p, hsa-miR-3664-3p, hsa-miR-6762-5p, hsa-miR-6808-5p, hsa-miR-372-5p, hsa-miR-548t-5p, hsa-miR-137-3p, hsa-miR-7154-5p, hsa-miR-6833-5p, hsa-miR-5007-3p, hsa-miR-4254, hsa-miR-4774-5p, hsa-miR-622, hsa-miR-200a-5p, hsa-miR-3675-5p, hsa-miR-367-5p, hsa-miR-661, hsa-miR-4772-3p, hsa-miR-3936, hsa-miR-4766-3p,
hsa-miR-1207-3p, hsa-miR-454-5p, hsa-miR-34a-3p, hsa-miR-4709-3p, hsa-miR-5193, hsa-miR-6798-5p, hsa-miR-4292, hsa-miR-6787-5p, hsa-miR-18a-3p, hsa-miR-507, hsa-miR-3925-5p, hsa-miR-25-3p, hsa-miR-4717-5p, hsa-miR-6766-5p, hsa-miR-564, hsa-miR-6088, hsa-miR-6875-3p, hsa-miR-487b-3p, hsa-miR-4692, hsa-miR-361-5p, hsa-miR-3122, hsa-miR-30b-3p, hsa-miR-2681-5p, hsa-miR-4716-5p, hsa-miR-520c-3p,
hsa-miR-593-3p, hsa-miR-585-5p, hsa-miR-548an, hsa-miR-6514-3p, hsa-miR-192-5p, hsa-miR-6130, hsa-miR-4533, hsa-miR-1296-5p, hsa-miR-4653-3p, hsa-miR-3688-3p, hsa-miR-4434, hsa-miR-148b-3p, hsa-miR-6790-3p, hsa-miR-5003-5p, hsa-miR-4313, hsa-miR-300, hsa-miR-520e-3p, hsa-miR-4423-5p, hsa-miR-935, hsa-miR-664b-3p, hsa-miR-1273h-5p, hsa-miR-3941, hsa-miR-548aq-5p, hsa-miR-370-3p, hsa-miR-219b-5p,
hsa-miR-3127-3p, hsa-miR-412-3p, hsa-miR-3918, hsa-miR-1247-3p, hsa-miR-222-3p, hsa-miR-1289, hsa-miR-1268b, hsa-miR-423-3p, hsa-miR-498-5p, hsa-miR-887-3p, hsa-miR-5190, hsa-miR-936, hsa-miR-1277-5p, hsa-miR-6763-5p, hsa-miR-630, hsa-miR-939-5p, hsa-miR-487a-3p, hsa-miR-3163, hsa-miR-4797-5p, hsa-miR-25-5p, hsa-miR-3622b-3p, hsa-miR-346, hsa-miR-3684, hsa-miR-132-3p, hsa-miR-106a-5p,
hsa-miR-497-3p, hsa-miR-99a-5p, hsa-miR-7162-3p, hsa-miR-1827, hsa-miR-4476, hsa-miR-30d-5p, hsa-miR-19a-3p, hsa-miR-5192, hsa-miR-6503-5p, hsa-miR-5000-5p, hsa-miR-548o-5p, hsa-miR-514b-5p, hsa-miR-1255b-5p, hsa-miR-3617-5p, hsa-miR-18a-5p, hsa-miR-409-3p, hsa-miR-138-1-3p, hsa-miR-4749-3p, hsa-miR-217-5p, hsa-let-7a-3p, hsa-miR-887-5p, hsa-miR-3120-5p, hsa-miR-4484, hsa-miR-23b-3p, hsa-miR-519c-5p,
hsa-miR-6079, hsa-miR-1276, hsa-miR-548bb-3p, hsa-miR-301a-3p, hsa-miR-449a, hsa-miR-2110, hsa-miR-4795-5p, hsa-miR-4775, hsa-miR-4524b-5p, hsa-miR-493-5p, hsa-miR-548ak, hsa-miR-548ay-5p, hsa-miR-518c-3p, hsa-miR-3144-3p, hsa-miR-298, hsa-miR-4664-5p, hsa-miR-3134, hsa-miR-4488, hsa-miR-215-5p, hsa-miR-6807-5p, hsa-miR-423-5p, hsa-miR-410-3p, hsa-miR-190a-3p, hsa-miR-17-3p, hsa-miR-466,
hsa-miR-3529-3p, hsa-miR-605-3p, hsa-miR-6887-3p, hsa-miR-141-5p, hsa-miR-3960, hsa-miR-4328, hsa-miR-6780a-5p, hsa-miR-6889-5p, hsa-miR-548h-3p, hsa-miR-378c, hsa-miR-548as-3p, hsa-miR-7977, hsa-miR-4467, hsa-miR-122b-3p, hsa-miR-4530, hsa-miR-92b-5p, hsa-miR-4446-3p, hsa-miR-652-5p, hsa-miR-640, hsa-miR-6506-5p, hsa-miR-548aj-3p, hsa-miR-4456, hsa-miR-450b-5p, hsa-miR-4698, hsa-miR-490-3p,
hsa-miR-3155b, hsa-miR-6791-3p, hsa-miR-411-5p, hsa-miR-643, hsa-miR-4687-5p, hsa-miR-7109-5p, hsa-miR-660-5p, hsa-miR-591, hsa-miR-1288-5p, hsa-miR-6858-5p, hsa-miR-6747-5p, hsa-miR-3663-5p, hsa-miR-145-5p, hsa-miR-548y, hsa-miR-577, hsa-miR-4732-3p, hsa-miR-548ae-5p, hsa-miR-129-5p, hsa-miR-3978, hsa-miR-6886-3p, hsa-miR-4531, hsa-miR-1208, hsa-miR-4645-5p, hsa-miR-126-3p, hsa-miR-3157-3p,
hsa-miR-548v, hsa-miR-6880-5p, hsa-miR-6813-5p, hsa-let-7g-3p, hsa-miR-6736-5p, hsa-miR-6792-3p, hsa-miR-6804-5p, hsa-miR-6878-3p, hsa-miR-1225-3p, hsa-miR-125b-1-3p, hsa-miR-1224-3p, hsa-miR-103a-3p, hsa-miR-339-3p, hsa-miR-6818-5p, hsa-miR-4666a-5p, hsa-miR-6800-3p, hsa-miR-5007-5p, hsa-miR-8060, hsa-miR-452-5p, hsa-miR-3137, hsa-miR-302d-3p, hsa-miR-6836-5p, hsa-miR-6077, hsa-miR-3120-3p, hsa-miR-615-3p,
hsa-miR-888-5p, hsa-miR-4482-3p, hsa-miR-4490, hsa-miR-154-3p, hsa-miR-216a-5p, hsa-miR-890, hsa-miR-4789-3p, hsa-miR-548aq-3p, hsa-miR-6809-3p, hsa-miR-371a-5p, hsa-miR-1257, hsa-miR-34b-3p, hsa-miR-323b-5p, hsa-miR-3158-5p, hsa-miR-1266-5p, hsa-miR-4420, hsa-miR-223-5p, hsa-miR-6893-5p, hsa-miR-6881-3p, hsa-miR-3162-3p, hsa-miR-431-5p, hsa-miR-4757-5p, hsa-miR-519b-3p, hsa-miR-4716-3p, hsa-miR-106b-5p,
hsa-miR-6776-5p, hsa-miR-544b, hsa-miR-6871-3p, hsa-miR-374c-5p, hsa-miR-5589-3p, hsa-miR-6715b-5p, hsa-miR-4524a-5p, hsa-miR-8083, hsa-miR-4516, hsa-miR-320d, hsa-miR-193b-3p, hsa-miR-4689, hsa-miR-652-3p, hsa-miR-4458, hsa-miR-551b-5p, hsa-miR-4478, hsa-miR-373-5p, hsa-miR-6812-5p, hsa-miR-3692-5p, hsa-miR-30e-3p, hsa-miR-513c-3p, hsa-miR-6832-3p, hsa-miR-6885-3p, hsa-miR-6729-3p, hsa-miR-5693,
hsa-miR-1248, hsa-miR-548av-5p, hsa-miR-3155a, hsa-miR-6758-5p, hsa-miR-584-3p, hsa-miR-486-3p, hsa-miR-497-5p, hsa-miR-6831-5p, hsa-miR-34c-3p, hsa-miR-6801-3p, hsa-miR-2682-3p, hsa-miR-222-5p, hsa-miR-7-5p, hsa-miR-6816-3p, hsa-miR-518f-5p, hsa-miR-372-3p, hsa-miR-26a-5p, hsa-miR-629-3p, hsa-miR-676-5p, hsa-miR-6835-5p, hsa-miR-6750-5p, hsa-miR-425-5p, hsa-miR-141-3p, hsa-miR-4720-3p, hsa-miR-4706,
hsa-miR-6716-5p, hsa-miR-3689c, hsa-miR-548ab, hsa-miR-4480, hsa-miR-7703, hsa-miR-3180, hsa-miR-613, hsa-miR-6842-5p, hsa-miR-876-3p, hsa-miR-6507-5p, hsa-miR-23c, hsa-miR-4777-5p, hsa-miR-6894-5p, hsa-miR-6826-5p, hsa-miR-98-3p, hsa-miR-513b-5p, hsa-miR-454-3p, hsa-miR-4659b-3p, hsa-miR-585-3p, hsa-miR-3130-5p, hsa-miR-2276-5p, hsa-miR-6885-5p, hsa-miR-3196, hsa-miR-219a-2-3p, hsa-miR-3199,
hsa-miR-514a-5p, hsa-miR-6822-3p, hsa-miR-548aj-5p, hsa-miR-3138, hsa-miR-6769b-3p, hsa-miR-3142, hsa-miR-1268a, hsa-miR-181d-3p, hsa-miR-361-3p, hsa-miR-6867-5p, hsa-miR-5584-5p, hsa-miR-6856-5p, hsa-miR-6859-3p, hsa-miR-1178-5p, hsa-miR-194-3p, hsa-miR-485-5p, hsa-miR-6814-5p, hsa-miR-6794-5p, hsa-miR-519d-3p, hsa-miR-1470, hsa-miR-382-3p, hsa-miR-8068, hsa-miR-608, hsa-miR-451a, hsa-miR-4779,
hsa-miR-4632-3p, hsa-miR-6809-5p, hsa-miR-769-3p, hsa-miR-3652, hsa-miR-200b-3p, hsa-miR-4731-3p, hsa-miR-8054, hsa-miR-4282, hsa-miR-7854-3p, hsa-miR-623, hsa-miR-6821-3p, hsa-miR-512-3p, hsa-miR-605-5p, hsa-miR-4670-5p, hsa-miR-190a-5p, hsa-miR-4768-3p, hsa-miR-181b-3p, hsa-miR-7106-5p, hsa-miR-619-5p, hsa-let-7d-5p, hsa-miR-6785-5p, hsa-miR-211-3p, hsa-miR-32-5p, hsa-miR-155-5p, hsa-miR-653-5p,
hsa-let-7a-2-3p, hsa-miR-583, hsa-miR-27a-5p, hsa-miR-31-3p, hsa-miR-4661-3p, hsa-miR-6824-3p, hsa-miR-632, hsa-miR-4469, hsa-miR-4317, hsa-miR-1261, hsa-miR-4748, hsa-miR-4697-3p, hsa-miR-6742-3p, hsa-miR-107, hsa-miR-548x-5p, hsa-miR-4287, hsa-miR-920, hsa-miR-1976, hsa-miR-3130-3p, hsa-miR-3606-5p, hsa-miR-6828-5p, hsa-miR-4257, hsa-miR-5089-5p, hsa-miR-29c-3p, hsa-miR-873-5p,
hsa-miR-483-5p, hsa-miR-98-5p, hsa-miR-6788-3p, hsa-miR-365b-3p, hsa-miR-377-5p, hsa-miR-6873-3p, hsa-miR-6810-3p, hsa-miR-5008-5p, hsa-miR-6799-5p, hsa-miR-941, hsa-miR-212-5p, hsa-miR-124-5p, hsa-miR-3678-5p, hsa-miR-4680-3p, hsa-miR-374a-3p, hsa-miR-3714, hsa-miR-3187-3p, hsa-miR-3690, hsa-miR-3165, hsa-let-7i-5p, hsa-miR-181d-5p, hsa-miR-4295, hsa-miR-143-5p, hsa-miR-6890-3p, hsa-miR-520d-3p,
hsa-miR-3686, hsa-miR-4770, hsa-miR-381-3p, hsa-miR-1297, hsa-miR-4656, hsa-miR-370-5p, hsa-miR-20a-3p, hsa-miR-6715b-3p, hsa-miR-200a-3p, hsa-miR-6852-5p, hsa-miR-548ao-3p, hsa-miR-2113, hsa-miR-527, hsa-miR-3150b-3p, hsa-miR-10a-5p, hsa-miR-6873-5p, hsa-miR-1234-3p, hsa-miR-1178-3p, hsa-miR-1204, hsa-miR-4735-5p, hsa-miR-6846-3p, hsa-miR-210-5p, hsa-miR-342-5p, hsa-miR-3173-3p, hsa-miR-6726-5p,
hsa-miR-519c-3p, hsa-miR-4311, hsa-miR-302a-5p, hsa-miR-1265, hsa-miR-6770-5p, hsa-miR-6721-5p, hsa-miR-655-3p, hsa-miR-5696, hsa-miR-6891-5p, hsa-miR-186-3p, hsa-miR-6866-5p, hsa-miR-548ah-5p, hsa-miR-6853-5p, hsa-miR-200c-5p, hsa-miR-592, hsa-miR-3191-5p, hsa-miR-559, hsa-miR-4430, hsa-miR-4742-3p, hsa-miR-658, hsa-miR-6503-3p, hsa-miR-873-3p, hsa-miR-6787-3p, hsa-miR-150-5p, hsa-miR-3689f,
hsa-miR-4723-3p, hsa-miR-522-5p, hsa-miR-1287-5p, hsa-miR-4283, hsa-miR-548l, hsa-miR-2116-3p, hsa-miR-375-3p, hsa-miR-378a-5p, hsa-miR-891b, hsa-miR-4708-5p, hsa-miR-6515-5p, hsa-miR-6801-5p, hsa-miR-6829-5p, hsa-miR-3691-5p, hsa-miR-642b-3p, hsa-miR-5581-3p, hsa-miR-5187-5p, hsa-miR-548d-5p, hsa-miR-4510, hsa-miR-4514, hsa-miR-429, hsa-miR-6888-5p, hsa-miR-3622a-3p, hsa-miR-106b-3p, hsa-miR-1253,
hsa-miR-4753-5p, hsa-miR-8064, hsa-miR-16-5p, hsa-miR-3605-5p, hsa-miR-4741, hsa-miR-6504-3p, hsa-miR-3135b, hsa-miR-6795-5p, hsa-miR-7111-3p, hsa-miR-520a-3p, hsa-miR-6127, hsa-miR-3129-3p, hsa-miR-1252-5p, hsa-miR-4438, hsa-miR-5195-5p, hsa-miR-187-3p, hsa-miR-6836-3p, hsa-miR-3675-3p, hsa-miR-7705, hsa-miR-1914-5p, hsa-miR-4673, hsa-miR-1267, hsa-miR-301b-3p, hsa-miR-1264, hsa-miR-619-3p,
hsa-miR-4258, hsa-miR-4778-3p, hsa-miR-125a-3p, hsa-miR-502-5p, hsa-miR-5580-3p, hsa-miR-4277, hsa-miR-4670-3p, hsa-miR-6892-3p, hsa-miR-6867-3p, hsa-miR-380-3p, hsa-miR-541-3p, hsa-miR-139-5p, hsa-miR-4487, hsa-miR-1279, hsa-miR-218-1-3p, hsa-miR-3691-3p, hsa-miR-378a-3p, hsa-miR-6887-5p, hsa-miR-523-5p, hsa-miR-3118, hsa-miR-409-5p, hsa-miR-2278, hsa-miR-5586-5p, hsa-miR-662, hsa-miR-1237-5p,
hsa-miR-4468, hsa-miR-133b, hsa-miR-548h-5p, hsa-miR-4646-5p, hsa-miR-4701-5p, hsa-miR-144-5p, hsa-miR-411-3p, hsa-miR-105-5p, hsa-miR-6751-5p, hsa-miR-2392, hsa-miR-5692b, hsa-miR-6789-5p, hsa-miR-496, hsa-miR-4700-5p, hsa-miR-6516-5p, hsa-miR-10b-5p, hsa-miR-4291, hsa-miR-297, hsa-miR-3689b-5p, hsa-miR-6875-5p, hsa-miR-130b-3p, hsa-miR-8081, hsa-miR-204-5p, hsa-miR-374b-5p, hsa-miR-5583-5p,
hsa-miR-519e-5p, hsa-miR-937-5p, hsa-miR-4755-3p, hsa-miR-3121-5p, hsa-miR-4262, hsa-miR-4657, hsa-miR-4793-5p, hsa-miR-4450, hsa-miR-4495, hsa-miR-518c-5p, hsa-miR-568, hsa-miR-483-3p, hsa-miR-30c-5p, hsa-miR-4686, hsa-miR-5093, hsa-miR-641, hsa-miR-877-3p, hsa-miR-188-5p, hsa-miR-1304-3p, hsa-miR-374b-3p, hsa-miR-1245b-3p, hsa-miR-6822-5p, hsa-miR-892c-5p, hsa-miR-6778-3p, hsa-miR-4735-3p,
hsa-miR-4999-5p, hsa-miR-124-3p, hsa-miR-3671, hsa-miR-296-3p, hsa-miR-153-5p, hsa-miR-4520-2-3p, hsa-miR-331-3p, hsa-miR-6848-3p, hsa-miR-3926, hsa-miR-576-3p, hsa-miR-362-3p, hsa-miR-181a-2-3p, hsa-miR-1908-3p, hsa-miR-6720-5p, hsa-miR-450a-1-3p, hsa-miR-520d-5p, hsa-miR-3682-5p, hsa-miR-5579-3p, hsa-miR-6744-3p, hsa-miR-3664-5p, hsa-miR-3177-3p, hsa-miR-31-5p, hsa-miR-4441, hsa-miR-582-5p, hsa-miR-616-5p,
hsa-miR-4672, hsa-miR-335-5p, hsa-miR-4763-3p, hsa-miR-573, hsa-miR-6508-3p, hsa-miR-5583-3p, hsa-miR-4519, hsa-miR-6749-3p, hsa-miR-6842-3p, hsa-miR-6844, hsa-miR-548am-5p, hsa-miR-1915-3p, hsa-miR-525-5p, hsa-miR-92a-1-5p, hsa-miR-574-3p, hsa-miR-6840-3p, hsa-miR-340-3p, hsa-miR-125a-5p, hsa-miR-3180-3p, hsa-miR-4695-3p, hsa-miR-6756-5p, hsa-miR-335-3p, hsa-miR-2861, hsa-miR-181c-5p, hsa-miR-503-5p,
hsa-miR-1244, hsa-miR-20a-5p, hsa-miR-149-3p, hsa-miR-599, hsa-miR-4324, hsa-miR-5590-3p, hsa-let-7c-5p, hsa-miR-365a-3p, hsa-miR-5010-3p, hsa-miR-494-5p, hsa-miR-1284, hsa-miR-5571-5p, hsa-miR-146a-5p, hsa-miR-3678-3p, hsa-miR-5191, hsa-miR-558, hsa-miR-433-3p, hsa-miR-488-3p, hsa-miR-510-3p, hsa-miR-6865-5p, hsa-miR-6741-3p, hsa-miR-8057, hsa-miR-15b-5p, hsa-miR-6783-3p, hsa-miR-320a-3p,
hsa-miR-4691-3p, hsa-miR-569, hsa-miR-4804-5p, hsa-miR-5683, hsa-miR-765, hsa-miR-32-3p, hsa-miR-3187-5p, hsa-miR-134-3p, hsa-miR-889-5p, hsa-miR-7851-3p, hsa-miR-5582-3p, hsa-miR-5189-5p, hsa-miR-214-5p, hsa-miR-6747-3p, hsa-let-7g-5p, hsa-miR-7114-5p, hsa-miR-3937, hsa-miR-185-5p, hsa-miR-488-5p, hsa-miR-106a-3p, hsa-miR-486-5p, hsa-let-7f-1-3p, hsa-miR-1271-5p, hsa-miR-211-5p, hsa-miR-4757-3p,
hsa-miR-4687-3p, hsa-miR-6773-3p, hsa-miR-4736, hsa-miR-548g-3p, hsa-miR-192-3p, hsa-miR-6817-3p, hsa-miR-3065-5p, hsa-miR-769-5p, hsa-miR-545-3p, hsa-miR-6876-5p, hsa-miR-4685-3p, hsa-miR-4713-5p, hsa-miR-4644, hsa-miR-505-5p, hsa-miR-518e-5p, hsa-miR-6788-5p, hsa-miR-149-5p, hsa-miR-491-5p, hsa-miR-4801, hsa-miR-522-3p, hsa-miR-30c-2-3p, hsa-miR-501-5p, hsa-miR-5589-5p, hsa-miR-200b-5p, hsa-miR-378h,
hsa-miR-365a-5p, hsa-miR-650, hsa-miR-101-3p, hsa-miR-6505-5p, hsa-miR-6124, hsa-miR-548a-5p, hsa-miR-34c-5p, hsa-miR-4728-5p, hsa-miR-3194-5p, hsa-miR-1972, hsa-miR-6760-3p, hsa-miR-29a-3p, hsa-miR-122-5p, hsa-miR-144-3p, hsa-miR-3129-5p, hsa-miR-101-5p, hsa-let-7b-5p, hsa-miR-4537, hsa-miR-3201, hsa-miR-320b, hsa-miR-3689e, hsa-miR-518d-5p, hsa-miR-8066, hsa-miR-501-3p, hsa-miR-302b-5p,
hsa-miR-92a-2-5p, hsa-miR-21-5p, hsa-miR-3929, hsa-miR-6769b-5p, hsa-miR-877-5p, hsa-miR-183-5p, hsa-miR-330-5p, hsa-miR-3668, hsa-miR-450a-2-3p, hsa-miR-6829-3p, hsa-miR-4659a-3p, hsa-miR-1237-3p, hsa-miR-6872-3p, hsa-miR-320c, hsa-miR-187-5p, hsa-miR-2277-3p, hsa-miR-3124-3p, hsa-miR-656-5p, hsa-miR-92b-3p, hsa-let-7c-3p, hsa-miR-7160-5p, hsa-miR-6511a-5p, hsa-miR-6888-3p, hsa-miR-4297, hsa-miR-4524a-3p,
hsa-miR-548e-5p, hsa-miR-490-5p, hsa-miR-6857-5p, hsa-miR-2114-5p, hsa-miR-9500, hsa-miR-6090, hsa-miR-4688, hsa-miR-6514-5p, hsa-miR-373-3p, hsa-miR-3169, hsa-miR-4784, hsa-miR-1343-5p, hsa-miR-8071, hsa-miR-3665, hsa-miR-744-3p, hsa-miR-154-5p, hsa-miR-548u, hsa-miR-6086, hsa-miR-520b-3p, hsa-miR-6509-5p, hsa-miR-1226-3p, hsa-miR-4494, hsa-miR-5585-3p, hsa-miR-3133, hsa-miR-4697-5p,
hsa-miR-4309, hsa-miR-5586-3p, hsa-miR-548ae-3p, hsa-miR-3662, hsa-miR-574-5p, hsa-miR-4310, hsa-miR-5591-5p, hsa-miR-6882-5p, hsa-miR-4668-3p, hsa-miR-302a-3p, hsa-miR-670-5p, hsa-miR-494-3p, hsa-miR-548av-3p, hsa-miR-548o-3p, hsa-miR-4650-5p, hsa-miR-766-5p, hsa-miR-5699-3p, hsa-miR-543, hsa-miR-184, hsa-miR-519d-5p, hsa-miR-548j-5p, hsa-miR-2355-5p, hsa-miR-30a-5p, hsa-miR-324-5p, hsa-miR-329-5p,
hsa-miR-5591-3p, hsa-miR-216b-5p, hsa-miR-30c-1-3p, hsa-miR-4740-3p, hsa-miR-4774-3p, hsa-miR-224-3p, hsa-miR-3126-5p, hsa-miR-382-5p, hsa-miR-15a-5p, hsa-miR-4749-5p, hsa-miR-4330, hsa-miR-4252, hsa-miR-6871-5p, hsa-miR-9-3p, hsa-miR-6777-3p, hsa-miR-5197-5p, hsa-miR-526a-5p, hsa-miR-4276, hsa-miR-5582-5p, hsa-miR-4455, hsa-miR-595, hsa-miR-5186, hsa-miR-586, hsa-miR-6732-3p, hsa-miR-130a-3p,
hsa-miR-4325, hsa-miR-4747-5p, hsa-miR-4261, hsa-miR-526b-3p, hsa-miR-6864-3p, hsa-miR-4660, hsa-miR-7109-3p, hsa-miR-5006-5p, hsa-miR-7161-3p, hsa-miR-7150, hsa-miR-576-5p, hsa-miR-2276-3p, hsa-miR-374a-5p, hsa-miR-548j-3p, hsa-miR-647, hsa-miR-7157-5p, hsa-miR-1245b-5p, hsa-miR-495-3p, hsa-miR-4667-3p, hsa-miR-3190-3p, hsa-miR-134-5p, hsa-miR-1307-3p, hsa-miR-4517, hsa-miR-136-5p, hsa-miR-5002-5p,
hsa-miR-7153-3p, hsa-miR-4421, hsa-miR-3117-3p, hsa-miR-4271, hsa-miR-924, hsa-miR-455-5p, hsa-miR-142-5p, hsa-miR-424-5p, hsa-miR-3614-3p, hsa-miR-504-5p, hsa-miR-6869-5p, hsa-miR-363-5p, hsa-miR-3622b-5p, hsa-miR-4525, hsa-miR-133a-3p, hsa-miR-4260, hsa-miR-3123, hsa-miR-4524b-3p, hsa-miR-8059, hsa-miR-3160-3p, hsa-miR-3190-5p, hsa-miR-4794, hsa-miR-30b-5p, hsa-miR-302e, hsa-miR-203a-3p,
hsa-miR-544a, hsa-miR-4753-3p, hsa-miR-4703-3p, hsa-miR-1323, hsa-miR-1909-5p, hsa-miR-6819-5p, hsa-miR-6878-5p, hsa-miR-28-5p, hsa-miR-33b-5p, hsa-miR-4486, hsa-miR-195-5p, hsa-miR-365b-5p, hsa-miR-3202, hsa-miR-6501-5p, hsa-miR-6757-3p, hsa-miR-1185-5p, hsa-miR-625-3p, hsa-miR-1302, hsa-miR-28-3p, hsa-miR-181b-5p, hsa-miR-4793-3p, hsa-miR-4263, hsa-miR-7107-5p, hsa-miR-339-5p, hsa-miR-3976,
hsa-miR-29b-3p, hsa-miR-499a-5p, hsa-miR-940, hsa-miR-4529-5p, hsa-miR-421, hsa-miR-1-3p, hsa-miR-4452, hsa-miR-3913-5p, hsa-miR-567, hsa-miR-4433a-3p, hsa-miR-516b-5p, hsa-let-7a-5p, hsa-miR-6511b-3p, hsa-miR-6073, hsa-miR-3927-5p, hsa-miR-3064-5p, hsa-miR-708-3p, hsa-miR-500b-3p, hsa-miR-505-3p, hsa-miR-197-3p, hsa-miR-4485-5p, hsa-miR-6884-5p, hsa-miR-664a-5p, hsa-miR-3689d, hsa-miR-4505,
hsa-miR-3658, hsa-miR-181a-5p, hsa-miR-3161, hsa-miR-6841-3p, hsa-miR-4715-3p, hsa-miR-24-3p, hsa-miR-5704, hsa-miR-4690-3p, hsa-miR-5572, hsa-miR-6731-5p, hsa-miR-378d, hsa-miR-518a-5p, hsa-miR-3667-3p, hsa-miR-190b-5p, hsa-miR-7856-5p, hsa-miR-30d-3p, hsa-miR-4520-3p, hsa-miR-8072, hsa-miR-4680-5p, hsa-miR-3619-5p, hsa-miR-548aw, hsa-miR-449b-3p, hsa-miR-206, hsa-miR-146b-5p, hsa-miR-6845-3p,
hsa-miR-572, hsa-miR-3164, hsa-miR-215-3p, hsa-miR-6081, hsa-miR-338-3p, hsa-miR-302d-5p, hsa-miR-329-3p, hsa-miR-4712-3p, hsa-miR-6769a-5p, hsa-miR-4761-3p, hsa-miR-208a-3p, hsa-miR-378e, hsa-miR-7107-3p, hsa-miR-520g-3p, hsa-miR-3942-3p, hsa-miR-5196-3p, hsa-miR-6845-5p, hsa-miR-500b-5p, hsa-miR-885-3p, hsa-miR-6864-5p, hsa-miR-6133, hsa-miR-4464, hsa-miR-4638-5p, hsa-miR-5088-3p, hsa-miR-7155-5p,
hsa-miR-4731-5p, hsa-miR-6762-3p, hsa-miR-6502-3p, hsa-miR-331-5p, hsa-miR-8052, hsa-miR-513a-5p, hsa-miR-502-3p, hsa-miR-4691-5p, hsa-miR-3919, hsa-miR-6820-3p, hsa-miR-18b-5p, hsa-miR-6849-3p, hsa-miR-3689b-3p, hsa-miR-299-5p, hsa-miR-499a-3p, hsa-miR-548g-5p, hsa-miR-3666, hsa-miR-3064-3p, hsa-miR-4639-3p, hsa-miR-4711-3p, hsa-miR-1227-5p, hsa-miR-29b-2-5p, hsa-miR-637, hsa-miR-340-5p, hsa-miR-93-5p,
hsa-miR-143-3p, hsa-miR-4718, hsa-miR-548ad-5p, hsa-miR-214-3p, hsa-miR-130b-5p, hsa-miR-6813-3p, hsa-miR-5195-3p, hsa-miR-5011-5p, hsa-miR-3189-3p, hsa-miR-624-5p, hsa-miR-590-3p, hsa-miR-96-5p, hsa-miR-4424, hsa-miR-1250-3p, hsa-miR-3614-5p, hsa-miR-93-3p, hsa-let-7f-5p, hsa-miR-660-3p, hsa-miR-183-3p, hsa-miR-6507-3p, hsa-miR-3674, hsa-miR-4732-5p, hsa-miR-1908-5p, hsa-miR-6504-5p, hsa-miR-3689a-3p,
hsa-miR-362-5p, hsa-miR-6808-3p, hsa-miR-7159-3p, hsa-miR-125b-5p, hsa-miR-4483, hsa-miR-764, hsa-miR-3667-5p, hsa-miR-4667-5p, hsa-miR-1233-3p, hsa-miR-6832-5p, hsa-miR-6810-5p, hsa-miR-26b-5p, hsa-let-7e-5p, hsa-miR-655-5p, hsa-miR-16-1-3p, hsa-miR-5698, hsa-miR-6797-5p, hsa-miR-378f, hsa-miR-4471, hsa-miR-7158-5p, hsa-miR-1291, hsa-miR-6895-5p, hsa-miR-4799-5p, hsa-miR-371a-3p, hsa-miR-548bb-5p,
hsa-miR-944, hsa-miR-4725-3p, hsa-miR-4501, hsa-miR-24-2-5p, hsa-miR-6516-3p, hsa-miR-6764-5p, hsa-miR-1296-3p, hsa-miR-5196-5p, hsa-miR-4477a, hsa-miR-6879-3p, hsa-miR-651-3p, hsa-miR-7112-5p, hsa-miR-219b-3p, hsa-miR-33a-3p, hsa-miR-642b-5p, hsa-miR-3612, hsa-miR-4733-5p, hsa-miR-4684-3p, hsa-miR-6734-3p, hsa-miR-384, hsa-miR-3119, hsa-miR-624-3p, hsa-miR-1295b-5p, hsa-miR-4511, hsa-miR-3680-3p,
hsa-miR-6743-5p, hsa-miR-6838-5p, hsa-miR-500a-3p, hsa-miR-506-5p, hsa-miR-4651, hsa-miR-6512-5p, hsa-miR-6794-3p, hsa-miR-34a-5p, hsa-miR-100-5p, hsa-miR-552-5p, hsa-miR-204-3p, hsa-miR-196b-5p, hsa-miR-5006-3p, hsa-miR-3065-3p, hsa-miR-6847-5p, hsa-miR-5685, hsa-miR-6780b-5p, hsa-miR-208b-5p, hsa-miR-151a-5p, hsa-miR-1199-3p, hsa-miR-4639-5p, hsa-miR-4719, hsa-miR-6891-3p, hsa-miR-1293, hsa-miR-2115-3p,
hsa-miR-7847-3p, hsa-miR-3148, hsa-miR-6893-3p, hsa-miR-6855-5p, hsa-miR-4534, hsa-miR-4738-3p, hsa-miR-6767-3p, hsa-miR-4759, hsa-miR-520c-5p, hsa-miR-3184-3p, hsa-miR-5094, hsa-miR-4755-5p, hsa-miR-193a-5p, hsa-miR-3154, hsa-miR-208a-5p, hsa-miR-328-5p, hsa-miR-5000-3p, hsa-miR-17-5p, hsa-miR-3198, hsa-miR-5702, hsa-miR-520a-5p, hsa-miR-1228-3p, hsa-miR-1193, hsa-miR-556-5p, hsa-miR-548aa,
hsa-miR-4781-3p, hsa-miR-6843-3p, hsa-miR-3185, hsa-miR-376c-3p, hsa-miR-6859-5p, hsa-miR-4791, hsa-miR-4272, hsa-miR-186-5p, hsa-miR-548d-3p, hsa-miR-153-3p, hsa-miR-513c-5p, hsa-miR-34b-5p, hsa-miR-524-5p, hsa-miR-7110-5p, hsa-miR-3157-5p, hsa-miR-548b-5p, hsa-miR-22-3p, hsa-miR-3140-5p, hsa-miR-19b-3p, hsa-miR-195-3p, hsa-miR-4762-5p, hsa-miR-193a-3p, hsa-miR-548c-5p, hsa-miR-133a-5p, hsa-miR-579-3p,
hsa-miR-548s, hsa-miR-5010-5p, hsa-miR-4786-5p, hsa-miR-3679-5p, hsa-miR-625-5p, hsa-miR-8077, hsa-miR-3681-3p, hsa-miR-3924, hsa-miR-128-3p, hsa-miR-939-3p, hsa-miR-4695-5p, hsa-miR-345-3p, hsa-miR-548am-3p, hsa-miR-1305, hsa-miR-532-3p, hsa-miR-193b-5p, hsa-miR-1249-5p, hsa-miR-4666b, hsa-miR-6780a-3p, hsa-miR-199b-5p, hsa-miR-5695, hsa-miR-8082, hsa-miR-33a-5p, hsa-miR-597-5p, hsa-miR-3179,
hsa-miR-548p, hsa-miR-3145-3p, hsa-miR-758-5p, hsa-miR-548f-5p, hsa-miR-7106-3p, hsa-miR-5701, hsa-miR-7151-3p, hsa-miR-130a-5p, hsa-miR-603, hsa-miR-138-5p, hsa-miR-7110-3p, hsa-miR-92a-3p, hsa-miR-4683, hsa-miR-6513-3p, hsa-miR-5090, hsa-miR-6821-5p, hsa-miR-492, hsa-miR-664a-3p, hsa-miR-668-3p, hsa-miR-3170, hsa-miR-6868-3p, hsa-miR-548as-5p, hsa-miR-6134, hsa-miR-4709-5p, hsa-miR-1200,
hsa-miR-550b-2-5p, hsa-miR-646, hsa-miR-4305, hsa-miR-2054, hsa-miR-6733-3p, hsa-miR-6866-3p, hsa-miR-378b, hsa-miR-548i, hsa-miR-30a-3p, hsa-miR-5703, hsa-miR-432-5p, hsa-miR-5100, hsa-miR-8086, hsa-miR-6752-5p, hsa-miR-208b-3p, hsa-miR-548ap-3p, hsa-miR-126-5p, hsa-miR-4742-5p, hsa-miR-4638-3p, hsa-miR-6851-5p, hsa-miR-345-5p, hsa-miR-142-3p, hsa-miR-5692c, hsa-miR-6786-3p, hsa-miR-4635,
hsa-miR-4508, hsa-miR-767-5p, hsa-miR-6741-5p, hsa-miR-8085, hsa-miR-557, hsa-miR-363-3p, hsa-miR-504-3p, hsa-miR-371b-5p, hsa-miR-6802-5p, hsa-miR-548b-3p, hsa-miR-6811-3p, hsa-miR-4662a-3p, hsa-miR-7-1-3p, hsa-miR-570-3p, hsa-miR-519b-5p, hsa-miR-627-3p, hsa-miR-1295b-3p, hsa-miR-6881-5p, hsa-miR-196b-3p, hsa-miR-1468-3p, hsa-miR-588, hsa-miR-654-3p, hsa-miR-508-5p, hsa-miR-892b, hsa-miR-607,
hsa-miR-4280, hsa-miR-548x-3p, hsa-miR-4504, hsa-miR-4518, hsa-miR-371b-3p, hsa-miR-4704-3p, hsa-miR-6818-3p, hsa-miR-3940-3p, hsa-miR-16-2-3p, hsa-miR-379-3p, hsa-miR-3927-3p, hsa-miR-4436a, hsa-miR-6510-5p, hsa-miR-6779-5p, hsa-miR-885-5p, hsa-miR-6777-5p, hsa-miR-6722-3p, hsa-miR-26a-1-3p, hsa-miR-548ac, hsa-miR-6768-3p, hsa-miR-185-3p, hsa-miR-663a, hsa-miR-548c-3p, hsa-miR-508-3p, hsa-miR-410-5p,
hsa-miR-548z, hsa-miR-7973, hsa-miR-654-5p, hsa-miR-376a-5p, hsa-miR-23a-3p, hsa-miR-3916, hsa-miR-27a-3p, hsa-miR-4640-5p, hsa-miR-549a-3p, hsa-miR-4319, hsa-miR-4307, hsa-miR-6499-3p, hsa-miR-5197-3p, hsa-miR-330-3p, hsa-miR-499b-3p, hsa-miR-6748-5p, hsa-miR-1205, hsa-miR-552-3p, hsa-miR-6883-5p, hsa-miR-3160-5p, hsa-miR-3150a-3p, hsa-miR-4684-5p, hsa-miR-4643, hsa-miR-3192-5p, hsa-miR-4761-5p,
hsa-miR-3650, hsa-miR-548ar-5p, hsa-miR-7515, hsa-miR-5189-3p, hsa-miR-3622a-5p, hsa-miR-199b-3p, hsa-miR-4422, hsa-miR-6877-5p, hsa-miR-7113-3p, hsa-miR-302c-3p, hsa-miR-3973, hsa-miR-3934-5p, hsa-miR-302b-3p, hsa-miR-148a-3p, hsa-miR-3175, hsa-miR-140-3p, hsa-miR-6803-5p, hsa-miR-216b-3p, hsa-miR-4512, hsa-miR-6789-3p, hsa-miR-587, hsa-miR-451b, hsa-miR-7845-5p, hsa-miR-4253, hsa-miR-708-5p,
hsa-miR-642a-3p, hsa-miR-6500-3p, hsa-miR-151b, hsa-miR-6784-5p, hsa-miR-135b-5p, hsa-miR-6513-5p, hsa-miR-135a-5p, hsa-miR-27b-3p, hsa-miR-182-5p, hsa-miR-6860, hsa-miR-1233-5p, hsa-miR-4722-5p, hsa-miR-3147, hsa-miR-515-5p, hsa-miR-1910-3p, hsa-miR-638, hsa-miR-6770-3p, hsa-miR-6772-5p, hsa-miR-4668-5p, hsa-miR-6754-5p, hsa-miR-4274, hsa-miR-1537-5p, hsa-miR-8485, hsa-miR-3606-3p, hsa-miR-548w,
hsa-miR-2682-5p, hsa-miR-367-3p, hsa-miR-9-5p, hsa-miR-323a-5p, hsa-miR-6759-3p, hsa-miR-6085, hsa-miR-4796-3p, hsa-miR-4700-3p, hsa-miR-148a-5p, hsa-miR-1285-3p, hsa-miR-4682, hsa-miR-4795-3p, hsa-miR-6074, hsa-miR-152-3p, hsa-miR-4279, hsa-miR-1207-5p, hsa-miR-5581-5p, hsa-miR-326, hsa-miR-3972, hsa-miR-1909-3p, hsa-miR-553, hsa-miR-6890-5p, hsa-miR-6825-5p, hsa-miR-548az-5p, hsa-miR-922,
hsa-miR-4300, hsa-miR-4491, hsa-miR-29b-1-5p, hsa-miR-383-3p, hsa-miR-449c-5p, hsa-miR-718, hsa-miR-3616-5p, hsa-miR-550a-3p, hsa-miR-665, hsa-miR-3611, hsa-miR-6816-5p, hsa-miR-4454, hsa-miR-541-5p, hsa-miR-6778-5p, hsa-miR-128-2-5p, hsa-miR-6727-3p, hsa-miR-4743-5p, hsa-miR-6764-3p, hsa-miR-6737-5p, hsa-miR-377-3p, hsa-miR-4284, hsa-miR-8089, hsa-miR-3925-3p, hsa-miR-4773, hsa-miR-1912-3p,
hsa-miR-548k, hsa-miR-223-3p, hsa-miR-6752-3p, hsa-miR-155-3p, hsa-miR-6165, hsa-miR-513b-3p, hsa-miR-30e-5p, hsa-miR-4662a-5p, hsa-miR-4286, hsa-miR-3143, hsa-miR-548au-5p, hsa-miR-555, hsa-miR-15a-3p
